heme oxygenase (decyclizing) activity
Gallus gallus, Gene Ontology annotations

Catalysis of the reaction: heme b + 3 O2 + 3 reduced [NADPH-hemoprotein reductase] = biliverdin + CO + Fe2+ + H+ + 3 H2O + 3 oxidized [NADPH-hemoprotein reductase].

Identifier: GO:0004392
Synonyms: haem oxygenase (decyclizing) activity
Parent terms: is a oxidoreductase activity, acting on paired donors, with incorporation or reduction of molecular oxygen, reduced flavin or flavoprotein as one donor, and incorporation of one atom of oxygen
Aspect: molecular function
Evidence codes: IBA biological aspect of ancestor; IDA direct assay; IEA electronic annotation

Genes annotated directly (2):
- HMOX1 (heme oxygenase 1): enables, IDA PMID:1996964; IDA PMID:2158889; IEA; IBA
- HMOX2 (heme oxygenase 2): enables, IEA
